chemokine (C-C motif) ligand 7 binding
Rattus norvegicus, Gene Ontology annotations

Binding to chemokine (C-C motif) ligand 7.

Identifier: GO:0035717
Synonyms: CCL7 binding
Parent terms: is a C-C chemokine binding
Aspect: molecular function
Evidence codes: IBA biological aspect of ancestor; ISO sequence orthology

Genes annotated directly (3):
- Ccr1l1 (chemokine (C-C motif) receptor 1-like 1): enables, IBA
- Ccr1 (C-C motif chemokine receptor 1): enables, ISO
- Ccr2 (C-C motif chemokine receptor 2): enables, ISO
